GO term: radial spoke
Species: Gallus gallus
Database: Gene Ontology annotations
Description: Protein complex that links the outer microtubule doublet of a 9+2 type ciliary or flagellar axoneme with the sheath that surrounds the central pair of microtubules. Composed of a stalk that attaches to each doublet microtubule and a globular structure (spoke head) that projects toward the central pair of microtubules.
Identifier: GO:0001534
Parent terms: is a protein-containing complex; part of axoneme
Child terms with annotated genes: radial spoke head (1); radial spoke 1 (1); radial spoke 3 (1)
Aspect: cellular component
Evidence codes: IEA electronic annotation

Genes annotated directly: part of, IEA (6):
- DNAJB13 (DnaJ heat shock protein family (Hsp40) member B13)
- IQUB (IQ motif and ubiquitin domain containing)
- LOC107049033 (radial spoke head protein 4 homolog A-like)
- NME5 (NME/NM23 family member 5)
- RSPH1 (radial spoke head 1 homolog)
- RSPH14 (radial spoke head 14 homolog)
